Organism: Rattus norvegicus
Source: Gene Ontology annotations
Aspect: cellular component
Evidence codes: IBA biological aspect of ancestor; IEA electronic annotation; ISO sequence orthology; ISS sequence or structural similarity

Genes annotated directly (9):
- Snrpg (small nuclear ribonucleoprotein polypeptide G): part of, IBA; ISO
- LOC120100604 (small nuclear ribonucleoprotein G-like): part of, IBA
- Smn1 (survival of motor neuron 1, telomeric): part of, ISS; ISO
- Gemin2 (gem (nuclear organelle) associated protein 2): part of, ISS; IEA; ISO
- Snrpb (small nuclear ribonucleoprotein polypeptides B and B1): part of, ISS; IEA; ISO
- Snrpgl1 (small nuclear ribonucleoprotein polypeptide G like 1): part of, IBA; ISO
- Gemin7l1 (gem (nuclear organelle) associated protein 7-like 1): part of, IEA
- Snrpd3l1 (small nuclear ribonucleoprotein D3 polypeptide like 1): part of, IBA
- Strap (serine/threonine kinase receptor associated protein): part of, ISS; IEA; ISO

Genes annotated directly: part of, ISO (6):
- Snrpepl2 (small nuclear ribonucleoprotein polypeptide E like 2)
- Snrpd3 (small nuclear ribonucleoprotein D3 polypeptide)
- Snrpd1 (small nuclear ribonucleoprotein D1 polypeptide)
- Snrpe (small nuclear ribonucleoprotein polypeptide E)
- Snrpd2 (small nuclear ribonucleoprotein D2 polypeptide)
- Gemin8 (gem (nuclear organelle) associated protein 8)

Genes annotated directly: part of, IEA; ISO (6):
Ddx20 Gemin4 Gemin5 Gemin7 Gemin6 Snrpf

Further genes annotated to more specific terms (2):
- ENSRNOG00000068876
- Fmr1 (fragile X messenger ribonucleoprotein 1)

GO term: SMN-Sm protein complex
A protein complex formed by the association of several methylated Sm proteins with the SMN complex; the latter contains the survival motor neuron (SMN) protein and at least eight additional integral components, including the Gemin2-8 and unrip proteins; additional proteins, including galectin-1 and galectin-3, are also found in the SMN-SM complex. The SMN-Sm complex is involved in spliceosomal snRNP assembly in the cytoplasm.
Identifier: GO:0034719
Parent terms: is a Sm-like protein family complex; part of cytoplasm
Child terms with annotated genes: SMN complex (11)
